# OCI-AML3

Organism: Homo sapiens
Source: Enrichr library DepMap WG CRISPR Screens Sanger CellLines 2019
Set type: genes whose CRISPR knockout reduces the fitness of a cancer cell line
Resource: https://depmap.org/

Genes (528):
AARS2, ABCB1, ACAD9, ACTB, ADAMTSL4, ADGRL4, AGAP6, AHCY, AHCYL1, AIRIM, AKTIP, ALAS1, ALG13, AMY1B, ANTXRL, ANXA8L1, ARFRP1, ARHGAP11A, ARHGAP11B, ARMC5, ATIC, ATP1B3, ATP23, ATP2B1, ATP5F1B,
ATP5F1C, ATP5ME, ATP5MGL, ATP5PB, AURKAIP1, BAZ1B, BCS1L, BPTF, BRD9, BTAF1, BTF3, CAB39, CABIN1, CAD, CBFB, CCDC86, CCNB1, CD3D, CDCA5, CDK12, CDK2, CDK6, CDS2, CEBPA, CEBPD,
CENATAC, CEP192, CEP55, CEP85, CFL1, CHCHD3, CHD1, CHD4, CIP2A, CITED2, CLEC18B, CMIP, CMTR1, COA3, COA5, COA7, COG1, COG3, COG7, COG8, COQ2, COQ4, COX11, COX14, COX15,
COX16, COX18, COX4I1, COX5A, COX5B, COX6B1, COX6C, COX7C, COXFA4, CPOX, CRLS1, CS, CSTF1, CTPS1, CXXC1, CYCS, DAXX, DCAF15, DDX11, DDX28, DDX3X, DEFB103B, DENND4A, DHODH, DHX30,
DHX33, DIS3, DLD, DMAC1, DNAJC11, DNAJC9, DOT1L, DPF2, DPY30, DRD5, E2F3, E4F1, EARS2, ECSIT, EED, EEF1E1, EFR3A, EIF3H, EIF4B, EIF4G1, EIF4G2, ELOF1, EMC3, EMC4, EMC7,
ESCO2, ETFRF1, ETS2, EXOC5, EZH2, F8A3, FAM25A, FANCD2, FANCI, FANCL, FANCM, FARS2, FASTKD5, FBXO7, FDX1, FECH, FLI1, FLII, FPGS, FRG2B, FTSJ3, FXN, GADD45GIP1, GAR1, GART,
GATB, GET4, GFM1, GFPT1, GLUL, GNB1L, GNB2, GNG5, GOT2, GPX4, GTF2H2, GTF3C3, GTPBP8, H2AB1, H2AC12, H2AC4, H2AZ1, H2BC12, H2BC18, H4C3, HCCS, HIRA, HNRNPA2B1, HSCB, HUS1,
IDI1, IL9R, IMMT, ING3, IPO9, IREB2, IRF2BP2, IRF8, ISCA1, ISCA2, ISY1-RAB43, ITPK1, KANSL1, KAT2A, KAT5, KCNJ12, KDM1A, KDM2A, KDM3B, KDM5C, KDSR, KIF18B, KMT2A, KPNA4, KRT81,
KRT86, KRTAP5-8, KRTAP9-2, KRTAP9-6, LARS2, LCE2B, LCMT1, LGALS9, LGALS9C, LIAS, LIG1, LIMS4, LIPT1, LLPH, LRPPRC, MAD2L1BP, MARS2, MBD3L3, MBNL1, MCL1, MCMBP, MDH2, MED12, MED16, MED23,
MED24, MED29, MED8, MEF2D, MEN1, METTL17, MIS18BP1, MLST8, MMGT1, MOB4, MPC1, MPC2, MPHOSPH6, MPHOSPH8, MRGBP, MRPL10, MRPL11, MRPL14, MRPL15, MRPL17, MRPL18, MRPL19, MRPL20, MRPL21, MRPL22,
MRPL23, MRPL24, MRPL27, MRPL28, MRPL3, MRPL35, MRPL37, MRPL38, MRPL4, MRPL40, MRPL41, MRPL42, MRPL43, MRPL44, MRPL45, MRPL46, MRPL47, MRPL48, MRPL50, MRPL53, MRPL54, MRPL55, MRPL9, MRPS11, MRPS12,
MRPS16, MRPS17, MRPS18A, MRPS18C, MRPS2, MRPS22, MRPS23, MRPS24, MRPS25, MRPS26, MRPS27, MRPS28, MRPS30, MRPS31, MRPS34, MRPS35, MRPS5, MSTO1, MTERF3, MTFMT, MTG2, MTHFD1, MTIF2, MTPAP, MVD,
MYB, MYBL2, MYH9, NAA25, NAMPT, NARS2, NBPF4, NBPF6, NDC1, NDUFA1, NDUFA10, NDUFA11, NDUFA13, NDUFA6, NDUFA8, NDUFA9, NDUFAB1, NDUFAF1, NDUFAF8, NDUFB1, NDUFB11, NDUFB4, NDUFB6, NDUFB7, NDUFB8,
NDUFC1, NDUFC2, NDUFS1, NDUFS2, NDUFS3, NDUFS5, NDUFS7, NDUFS8, NDUFV1, NECTIN4, NELFA, NELFE, NISCH, NMT1, NOC3L, NOLC1, NOMO1, NOMO2, NOP2, NRAS, NRBF2, NSMCE3, NSUN4, NUDCD3, NUP188,
NUP42, ODF1, OGA, OGDH, ORC2, ORC5, OSBP, PAF1, PALS2, PARS2, PAXBP1, PCGF1, PDCD10, PDCD2, PDCL, PDE12, PDHA1, PDHB, PDS5A, PDS5B, PDSS1, PDSS2, PELO, PET117, PF4V1,
PFN1, PGM3, PI4KB, PIK3R5, PNMA6A, POLR1E, POLRMT, POT1, POTEE, POU5F1, PPM1D, PPP1CC, PPP2CA, PPP4R2, PRAMEF1, PRB4, PRP4K, PSMD8, PSMF1, PSMG2, PTBP1, PTCD3, PTPA, PTPN7, PYURF,
QRSL1, RAB18, RAB1A, RAB1B, RAD51B, RAD51D, RAD9A, RAF1, RANBP1, RBSN, RFK, RFWD3, RHOA, RHOG, RNF103-CHMP3, RNF168, RNF8, RPUSD4, RTEL1, RUMY4, RWDD4, SARS2, SART1, SCO2, SDHB,
SELENOK, SETDB1, SFSWAP, SGF29, SHOC2, SHQ1, SIK3, SLC1A3, SLC20A1, SLC25A26, SLC25A36, SLC25A5, SLC31A1, SLC38A2, SMARCD1, SNAP23, SPI1, SPIN2A, SPMIP10, SRF, SRP14, STK11, STN1, SUPT4H1, SUZ12,
TADA2B, TADA3, TAF13, TAF2, TAFAZZIN, TAMM41, TANK, TARS2, TBL1XR1, TCEAL9, TEFM, TELO2, TEN1, TFAM, TFAP4, TFB1M, TFB2M, TFDP1, THG1L, TIMM23, TIMMDC1, TLK2, TM2D1, TM2D2, TMEM242,
TMEM258, TMX2, TRAPPC13, TRIM43, TRIM48, TRIM61, TRPM7, TRUB2, TTC4, TTF2, TUFM, TWNK, TYMS, UBA3, UMPS, UNC50, UPK3BL1, UQCR10, UQCRB, UQCRC1, UQCRC2, UQCRH, UQCRQ, UROD, USP36,
USP7, UTP23, VHL, VMA12, VPS16, VPS35, VPS45, VPS72, WARS2, WBP1, WDR48, WNK1, WNT6, XCL1, XRCC2, XRCC3, YARS2, YEATS4, YWHAE, ZC3H13, ZEB2, ZFP36L2, ZMYND8, ZNF217, ZNF320,
ZNF574, ZNHIT1, ZRSR2
